Cell type: Macrophages, Knee
Species: Mus musculus
Database: singleCellBase
Subtypes: CX3CR1+ lining marcophages; AQP1+ interstitial macrophages; MHCII interstitial marcophages; RELM-alpha+ interstitial marcophages
Papers: Locally renewing resident synovial macrophages provide a protective barrier for the joint
Tissue: Knee

Markers, PMID 31391580 (2):
- Spacrc
- Vsig4 (V-set and immunoglobulin domain containing 4)

Markers, PMID 31391580 (2):
- Aqp1 (aquaporin 1)
- Fxyd2 (FXYD domain-containing ion transport regulator 2)

Markers, PMID 31391580 (2):
- H2-Ab1 (histocompatibility 2, class II antigen A, beta 1)
- H2-Eb1 (histocompatibility 2, class II antigen E beta)

Markers, PMID 31391580 (2):
Ccl7, Ccl8
